Gene list: LN18
Species: Homo sapiens
Database: Harmonizome dataset CCLE Cell Line Gene Expression Profiles
Description: Human brain, cerebrum; right temporal lobe, glioblastoma; glioma; grade IV cell line; established from a 65 years old white male. (BRENDA Tissue and Enzyme Source Ontology, BTO_0002005)
Set type: cell line
Association: gene-cell line associations by differential expression of gene across cell lines
Measurement: gene expression by microarray

High expression (246):
CD2BP2, STUB1, TSLP, PDPR, LOC100505851, ADAT1, KARS1, SZRD1, DYNLL2, TMEM170A, GLP2R, EXOSC6, LOC442028, BLTP1, FITM2, ANGPT4, FOXF1, XPO6, DIO2, ADGRE1, CHTF18, PRKAR2A, S100A3, VPS4A, MRPL28,
TRPC3, LAMB4, ZNF229, GABARAPL2, GTF3C1, HARS2, SHCBP1, JMJD8, TIMP4, PSMD7, ZCCHC14, RBM23, ELOA, MAGEA11, ZNF570, PDGFD, TMEM223, IL17RC, ELP6, WDR59, BCL7B, CMC2, NCKIPSD, GABRA2, CFDP1,
TNFSF18, PGAM5, MRPL53, ENO1, LPIN2, GPS2, MON1B, METTL6, SNORA64, LOC339298, ZNF829, GLG1, ZNF513, CCDC85B, ASB5, OTUD4, BMP5, DISP2, PAF1, ALDOC, RHOT2, TBXAS1, MPHOSPH9, MAGEA1, ZSCAN31,
PDE5A, RRP36, RFWD3, TYW3, ZFR, PSMC4, TAF9B, SPATA24, LOC727924, ZNF771, PBX2, ERLIN1, ZNF688, F2RL2, CC2D1B, VPS35, NAA11, ZFP1, DDX19A, TMEM185A, EID2B, RAB35, MRPL43, ROM1, B3GNT9,
KCNE5, ANTKMT, AFG1L, PGP, ZNF780A, EIF2B2, ZNF597, OAZ2, PURB, C22orf46P, EIF3I, ABCC11, CENPN, PCDH18, CABP4, CATSPER1, HFE, PHF23, LCOR, ZNF785, TGFB2, PRDM5, NHLRC2, TMEM179B, MFN2,
CABP5, RING1, ACVRL1, THAP8, ADAMTS19, NDUFB10, ZNF780B, ROMO1, CCDC134, LONP2, ARHGAP28, CHTF8, DALRD3, UTP4, PEX39, DMAP1, IGFBP5, NGDN, DDO, UBXN1, ZNF689, TMEM115, MEA1, LIPJ, TOP3A,
FOXL1, NYAP2, ZNF470, WRAP53, IK, STIP1, GPN2, DRG2, MRM2, PFDN6, FAAP24, PLCG1, TRMT112, IFT56, GTF2A1, NR2F1, HR, WDR46, TBC1D10B, LNPEP, ALKBH4, H1-4, EMC8, SGCZ, LOC151760,
SLC38A4, FBXO31, ZNF584, SHOC1, MOCS2, ZNF568, SLITRK2, NPRL3, MTG1, FAM186A, ELMOD3, ELOVL1, ATRIP, RANBP3L, HDAC8, MED18, EID2, LINC00470, RIMS1, CBLN2, NRBP1, HARS1, GMPPB, LOC100506457, FST,
ZNF800, C14orf119, WDR24, TIMM10, FGF7, PBDC1, TIRAP, PRADC1, MTHFSD, KRABD2, POLE4, MCFD2, SLC7A11, COX4I1, CROT, MMP13, ZC3HAV1L, DUSP15, UNC45A, AKAP10, DUSP3, DYNC1LI2, SAGE1, BRF1, FAHD1,
CYB561D2, ZNF35, IGFLR1, FBXL13, ZDHHC16, SNX1, SCAND1, MPDU1, SPECC1, NLRP4, PROC, PTN, G6PD, PIGG, LCMT1, TKT, POLR2C, WDR54, PHKB, DNAJC30, TADA2A

Low expression (258):
SPANXA2-OT1, STK38L, IMPG2, MKNK1, RAI2, DNAJC27-AS1, PDZD9, CCDC83, ELN, KRT74, CCT5, OR1G1, TNNI2, DYNLT3, PREX2, ZNF766, LRRC25, OR51E2, DSC3, FATE1, HDAC4, IRX4, PYHIN1, IGHV4-31, PACRG,
LOC51145, CCDC71L, IL33, CPLX3, CCNY, ONECUT1, SPMIP8, EIF1AX, LOC100507560, TBX5, GABRR1, LRRC74A, DMP1, OPA1, UTP14C, COMMD2, ABI1, C21orf91, ENOSF1, NOTCH1, PDILT, RXFP1, C6orf58, PCDH15, LOC389906,
PYROXD1, LRIF1, CHMP2B, CALCA, IGSF9B, PNPLA4, EIF2S3, FAM163A, NUDT13, TRAK1, KRT1, ABRA, PPEF1, BOD1L2, SLC2A8, KCNC2, LOC100505564, FMO6P, TINAG, METTL25, IL4, LINC00327, MAGEL2, WAC, EVX1,
BIN2, IQCH, SLC25A24, NKX2-1-AS1, GPR26, PAK5, DYRK2, STX17, LCNL1, SH3YL1, TTC13, SIRPG, SIMC1, HRH4, CASP14, LOC100506107, AICDA, MDH1B, CHRNG, ERP44, SERP1, UPP2, XCL1, TMEM68, SLTM,
ADRA1A, KCNQ3, HNRNPU, FOCAD, IFT80, GBP1P1, DMXL1, SMIM43, LY6G6D, PCF11, OR2B2, OR5I1, ZC3H6, GIPR, RNF149, MBL1P, CCL17, ZRANB3, HTR4, LINC00092, DKFZp434L192, S1PR4, RPP38, ASCL2, LINC00347,
TAS2R4, DOK2, E2F5, LINC00479, HTR3A, RBPJL, EMILIN3, ATP1A2, GUCY1B2, LINC00862, TSC1, TIPRL, CYBA, OPRPN, CAND1, ARL8A, ARMCX4, TOMM20, IFNA5, DOP1B, IHH, PRKN, MARCHF11, IRF2BP2, CALY,
INKA2, ALOXE3, PRKAR1B, PNLIP, GGACT, IGSF22, FAM91A1, CUL2, ABCA9, H2BC14, DOCK5, CLCN5, WFDC13, TFAP2D, IGKV4-1, CDC73, CRISP3, TARS3, SDHAF4, HEMGN, SET, KCNK12, CTNND2, CLEC2L, LOC284648,
SPMIP2, ADCY2, S100A7A, LOC375196, MARCHF3, LGR4, LOC100505878, ANKRD46, TPBG, EPHX3, ARPP19, HNF1B, CA6, TERB1, CXCR3, TEDDM1, RSL1D1, ZFP69, OR5L2, PI3, TRHDE, ALPP, CPSF6, SLC23A3, MSRB2,
WFIKKN2, FRMD8P1, FCRL1, LRGUK, KLK2, C3orf38, USP29, SLC66A1LP, VRK2, KCNJ11, SHISAL2A, MTPAP, ADORA3, KRTAP5-9, LARP4B, LOC100507600, SYNPO2L, KLHL9, IL17D, TRDC, ZBBX, CYP2C19, GPR143, S100A14, SMCO1,
CHRNA3, NPY4R, APOA2, ERICH3, PLCD4, KLHL15, PER3P1, ZNF280B, AK8, GRM8, PRB4, SHANK2-AS3, LOC100130458, TRIM15, LARGE1, SLC39A10, DLG2, DUSP21, ZNF765, PHYHD1, GKN2, BEST4, RAB18, ZFP42, DRAM2,
SYT9, GAB2, EXO5, NLRC3, MGC15885, KRTAP17-1, ITGA9, SCGN
